Organism: Drosophila melanogaster
Source: TargetScan Fly 7.2
Method: predicted from conserved seed matches in 3' UTRs; 8mer sites are usually the strongest, then 7mer-m8 and 7mer-A1

Predicted targets whose best site is 7mer-a1 (79):
- AcCoAS (Acetyl Coenzyme A synthase)
- Ace (Acetylcholine esterase)
- alpha-Man-Ia (alpha-Mannosidase class I a)
- ari-1 (ariadne 1)
- aus (argus)
- B4 (B4)
- beta-Spec (beta Spectrin)
- Bicra (BRD4 interacting chromatin remodeling complex associated protein)
- bol (boule)
- brat (brain tumor)
- CG10077 (uncharacterized protein)
- CG10494 (uncharacterized protein)
- CG10803 (uncharacterized protein)
- CG12111 (uncharacterized protein)
- CG13405 (uncharacterized protein)
- CG13443 (uncharacterized protein)
- CG15278 (uncharacterized protein)
- CG17807 (uncharacterized protein)
- CG2278 (uncharacterized protein)
- CG31323 (uncharacterized protein)
- CG3198 (uncharacterized protein)
- CG3226 (uncharacterized protein)
- CG32333 (uncharacterized protein)
- CG33639 (uncharacterized protein)
- CG34310 (uncharacterized protein)
- CG34342 (uncharacterized protein)
- CG42613 (uncharacterized protein)
- CG43102 (uncharacterized protein)
- CG43732 (uncharacterized protein)
- CG43759 (uncharacterized protein)
- CG43901 (uncharacterized protein)
- CG45263 (uncharacterized protein)
- CG8586 (uncharacterized protein)
- cup (cup)
- Dg (Dystroglycan)
- DIP-alpha (Dpr-interacting protein alpha)
- Dph5 (Diphthamide methyltransferase)
- drn (doctor no)
- Dscam1 (Down syndrome cell adhesion molecule 1)
- EcR (Ecdysone receptor)
- Fem-1 (Fem-1)
- fl(2)d (female lethal d)
- gdl (gonadal)
- HDAC4 (Histone deacetylase 4)
- inaF-B (inaF-B)
- inaF-D (inaF-D)
- kek3 (kekkon 3)
- kek5 (kekkon 5)
- Mnr (Membrane-bound Notch regulator)
- MRP (Multidrug-Resistance like Protein 1)
- msi (musashi)
- mura (murashka)
- nAChRalpha3 (nicotinic Acetylcholine Receptor alpha3)
- nAChRalpha7 (nicotinic Acetylcholine Receptor alpha7)
- norpA (no receptor potential A)
- Not1 (Not1)
- Nrx-1 (Neurexin 1)
- Octalpha2R (alpha2-adrenergic-like octopamine receptor)
- P5CDh1 (delta-1-Pyrroline-5-carboxylate dehydrogenase 1)
- ph-d (polyhomeotic distal)
- PIP5K59B (Phosphatidylinositol 4-phosphate 5-kinase 59B)
- Ppn (Papilin)
- Prosalpha4T2 (Proteasome alpha4 subunit, Testis-specific 2)
- PsGEF (Protostome-specific GEF)
- RhoGAP100F (Rho GTPase activating protein at 100F)
- Rilpl (Rab interacting lysosomal protein like)
- scrt (scratch)
- Sec61alpha (Sec61 alpha subunit)
- side-VI (sidestep VI)
- Slh (SLY-1 homologous)
- SmD3 (Small ribonucleoprotein particle protein SmD3)
- SP2353 (SP2353)
- stau (staufen)
- Tango10 (Transport and Golgi organization 10)
- tipE (temperature-induced paralytic E)
- TrpRS (Tryptophanyl-tRNA synthetase)
- UbcE2H (Ubiquitin conjugating enzyme E2H)
- uzip (unzipped)
- Vap33 (VAMP-associated protein 33kDa)

Predicted targets whose best site is 7mer-m8 (48):
CG43291, Flo2, Pgant7, CG11378, CG8641, CG46320, bug, Tollo, ClC-b, Zn72D, CG10375, Nos, nwk, Sur-8, fru, Ca-alpha1D, pHCl-1, zda, CG4238, nes, 5-HT1B, Usf, CG42445, disco, Tpst,
CG31688, fid, CG4949, kmr, CG43232, Octbeta1R, pigs, spg, Ih, CG31687, nAChRbeta1, CG9164, shakB, CG31221, CG9926, Adh, CG33143, TTLL4B, CG5890, Rab3-GEF, Nin, CG16711, Chpf

Predicted targets whose best site is 8mer (36):
- Fitm (Fat storage inducing transmembrane protein)
- CG7084 (uncharacterized protein)
- cpo (couch potato)
- CG15153 (uncharacterized protein)
- rig (rigor mortis)
- sm (smooth)
- Sema1b (Semaphorin 1b)
- Srpk79D (Serine-arginine protein kinase at 79D)
- CG5916 (uncharacterized protein)
- GABA-B-R1 (metabotropic GABA-B receptor subtype 1)
- CG46315 (uncharacterized protein)
- CG42671 (uncharacterized protein)
- Reck (Reversion-inducing-cysteine-rich protein with kazal motifs)
- CG32795 (uncharacterized protein)
- CG15465 (uncharacterized protein)
- RalGPS (Ral GEF with PH domain and SH3 binding motif)
- not (non-stop)
- br (broad)
- KaiR1D (Kainate-type ionotropic glutamate receptor subunit 1D)
- ena (enabled)
- CG13654 (uncharacterized protein)
- Meltrin (meltrin)
- Pif1B (PFTAIRE-interacting factor 1B)
- CG32700 (uncharacterized protein)
- mub (mushroom-body expressed)
- Diedel3 (Diedel 3)
- hh (hedgehog)
- Suv3 (Suv3 helicase)
- Atg4b (Autophagy-related 4b)
- Dhit (Double hit)
- MFS15 (Major Facilitator Superfamily Transporter 15)
- CG44422 (uncharacterized protein)
- AstA-R1 (Allatostatin A receptor 1)
- CG10734 (uncharacterized protein)
- CG6424 (uncharacterized protein)
- Ehbp1 (Eps15 homology domain containing protein-binding protein 1)

microRNA family: miR-932-5p
